Organism: Homo sapiens
Source: miEAA, NPInter mature

microRNAs (1):
hsa-miR-185-3p

microRNA set: KIAA0368
